Organism: Homo sapiens
Source: Harmonizome dataset GeneSigDB Published Gene Signatures
Set type: PubMedID
Association: gene-PubMedID associations by PubMedID of publication reporting gene signature
Measurement: association by data aggregation

Genes (28):
FGF1, LIG3, S100A3, RAD23A, RRM2, ST3GAL4, AKAP13, CAMK2D, RAB8A, SERPINA5, CDH6, SYK, MMP7, IGFBP1, LTBR, RCN2, HOXA1, ERCC5, RCBTB2, IER2, BTG1, EGR3, HDAC2, EWSR1, PPARG,
CCL2, UBE3A, MCM3

Gene set: 15846300-Table2b
Study: PMID:15846300
Link: http://genesigdb.org/genesigdb/signaturedetail.jsp?signatureId=15846300-Table2b
